Organism: Homo sapiens
Source: Probes & Drugs

Targets (4):
- OPRD1 (opioid receptor delta 1): cellular pActivity 6.42
- OPRK1 (opioid receptor kappa 1): cellular pActivity 8.1
- OPRM1 (opioid receptor mu 1): biochemical pActivity 7.59; cellular pActivity 7.58
- OPRL1 (opioid related nociceptin receptor 1): cellular pActivity 9.3

Compound: PD091245
